NAD transmembrane transport
Mus musculus, Gene Ontology annotations

The process in which a nicotinamide adenine dinucleotide is transported across a membrane; transport may be of either the oxidized form, NAD, or the reduced form, NADH.

Identifier: GO:0035352
Synonyms: NAD membrane transport
Parent terms: is a NAD transport; is a purine-containing compound transmembrane transport; is a nucleotide transmembrane transport
Child terms with annotated genes: mitochondrial NAD transmembrane transport (1)
Aspect: biological process
Evidence codes: IEA electronic annotation

Genes annotated directly (3):
- Slc25a17 (solute carrier family 25 (mitochondrial carrier, peroxisomal membrane protein), member 17): involved in, IEA
- Slc25a47 (solute carrier family 25, member 47): involved in, IEA
- Slc25a53 (solute carrier family 25, member 53): involved in, IEA

Further genes annotated to more specific terms (1):
- Slc25a51 (solute carrier family 25, member 51)
